Structure: MSaapapap
Species: Caenorhabditis elegans
Database: Alliance of Genome Resources curated wild-type expression
Description: embryonic cell
Identifier: WBbt:0005996
Parent terms: is a apoptotic cell; is a embryonic cell

Genes expressed here (2):
- egl-18 (Putative transcription factor egl-18): (Nematoda Life Stage, in situ reporter) PMID:11532911
- elt-6 (Transcription factor elt-6): (Nematoda Life Stage, in situ reporter) PMID:11532911
